osteoblast differentiation
Danio rerio, ZFIN single-gene phenotypes, by affected structure or process

The process whereby a relatively unspecialized cell acquires the specialized features of an osteoblast, a mesodermal or neural crest cell that gives rise to bone.

Identifier: GO:0001649
Synonyms: osteoblast cell differentiation
Parent terms: is a cell differentiation; part of ossification
Aspect: biological process

Genes whose perturbation gives this phenotype (8):
- ihha (Indian hedgehog signaling molecule a): (process quality) ihha<hu2131/hu2131>; zf132Tg ZDB-PUB-091120-45; (process quality) ihha<hu2131/hu2131> ZDB-PUB-091120-45
- gba1 (glucosylceramidase beta 1): (decreased occurrence) WT + MO2-gba1 ZDB-PUB-141019-3; (decreased occurrence) gba1<sa1621/sa1621> ZDB-PUB-141019-3
- tmem165 (transmembrane protein 165): (disrupted) WT + MO2-tmem165 ZDB-PUB-150123-8
- ptch1 (patched 1): (process quality) ptch1<tj222/tj222>; zf132Tg ZDB-PUB-091120-45
- fam20b (FAM20B glycosaminoglycan xylosylkinase): (predisplaced growth) fam20b<b1127/b1127> (AB) ZDB-PUB-110914-16; (predisplaced growth) fam20b<b1125/b1125> (AB) ZDB-PUB-110914-16
- xylt1 (xylosyltransferase I): (predisplaced growth) xylt1<b1128/b1128> (AB) ZDB-PUB-110914-16; (predisplaced growth) xylt1<b1189/b1189> (AB) ZDB-PUB-110914-16
- ptch2 (patched 2): (process quality) ptch2<hu1602/hu1602>; zf132Tg ZDB-PUB-091120-45
- panx3 (pannexin 3): (delayed) WT + MO1-panx3 + MO4-tp53 ZDB-PUB-150718-4
